HPO Gene-Disease Associations
Organism: Homo sapiens
Source: Harmonizome
Phenotype-causing gene mutations of human phenotypes from disease knowledgebases

ARHGAP31 (aplasia cutis congenita over posterior parietal area)
SACS (hypermyelinated retinal fibers)
EDNRA, TNF (migraine without aura; A migraine that is characterized by migraine headaches that are not accompanied by an aura. (Human Disease Ontology, DOID_12783))
GNAS, PDE11A, PRKAR1A (decreased circulating acth level; An abnormal reduction in the concentration of corticotropin, also known as adrenocorticotropic hormone (ACTH), in the blood. (Human Phenotype Ontology, HP_0002920))
TG, THRA (increased t3/t4 ratio; A ratio of serum triiodothyronine (T3) to thyroxine (T4) in the blood that is higher than normal. (Human Phenotype Ontology, HP_0012559))
GATA6 (muscular ventricular septal defect; The trabecular septum is the largest part of the interventricular septum. It extends from the membranous septum to the apex and superiorly to the infundibular septum. A defect in the trabecular septum is called muscular VSD if the defect is completely rimmed by muscle. (Human Phenotype Ontology, HP_0011623))
KCNQ1 (thromboembolic stroke; A cerebrovascular accident (stroke) that occurs because of thromboembolism. (Human Phenotype Ontology, HP_0001727))
AICDA, COG4, NBN, NFKBIA, TNFRSF13B (recurrent infection of the gastrointestinal tract; Recurrent infection of the gastrointestinal tract. (Human Phenotype Ontology, HP_0004798))
ACTG2, GATA6, GUCY2C, SOX10 (intestinal hypoplasia; Developmental hypoplasia of the intestine. (Human Phenotype Ontology, HP_0005245))
CREBBP, EZH2, KANSL1, KDM6A, KMT2D, MED12 (prominent fingertip pads; A soft tissue prominence of the ventral aspects of the fingertips. The term persistent fetal fingertip pads is often used as a synonym, but should better not be used because it implies knowledge of history of the patient which often does not exist. (Human Phenotype Ontology, HP_0001212))
OCRL (posterior cortical cataract; A cataract that affects the posterior part of the cortex of the lens. (Human Phenotype Ontology, HP_0010924))
FTL, GNAL, PRKRA, THAP1 (laryngeal dystonia; A focal dystonia that involves the muscles that control the vocal cords, resulting in strained or breathy speech. (Human Disease Ontology, DOID_0050844))
FAM20A (dagger-shaped pulp calcifications; Dagger-shaped calcifications in the dental pulp. (Human Phenotype Ontology, HP_0006302))
GJA1 (aplasia of the 5th finger; Absent 5th (little) finger. (Human Phenotype Ontology, HP_0009238))
SDHAF2, SDHB, SDHC, SDHD (glomus jugular tumor)
GNAI3, KCNJ2, NFIX, PLCB4 (short mandibular rami)
ATP6V0A2, KRAS (atrial septal aneurysm; A bulging of the interatrial septum towards one side. IN adults, atrial septal aneurysm can be defined as a protrusion of the aneurysm of >10 mm beyond the plane of the atrial septum as measured by transesophageal echocardiography. (Human Phenotype Ontology, HP_0011995))
HS6ST1 (abnormal size of pituitary gland; A deviation from the normal size of the pituitary gland. (Human Phenotype Ontology, HP_0012504))
COL3A1, PLOD1, TGFBR1, TGFBR2, TNXB (arterial dissection; A separation (dissection) of the layers of an artery. (Human Phenotype Ontology, HP_0005294))
THOC6 (abnormal female reproductive system physiology)
ERCC6, ERCC8 (normal pressure hydrocephalus; OMIM mapping confirmed by DO. [SN]. (Human Disease Ontology, DOID_1572))
CC2D2A, JAG1, RPGRIP1L, TMEM67, UMOD (multiple small medullary renal cysts)
COL8A2, ZEB1 (abnormality of descemet's membrane; Abnormality of Descemet's membrane, which is the basement membrane of the corneal endothelium. (Human Phenotype Ontology, HP_0011490))
C9 (decreased serum complement c9)
DYSF, GNE (deposits immunoreactive to beta-amyloid protein)
PHF6 (shortening of all distal phalanges of the fingers; Hypoplasia of all of the distal phalanx of finger. (Human Phenotype Ontology, HP_0006118))
ROR2, WNT5A (bifid distal phalanx of toe)
EIF4A3 (agenesis of mandibular central incisor; Agenesis of lower secondary incisor or lower primary incisor. (Human Phenotype Ontology, HP_0006355))
GDF5, IHH, RAB23, TRPS1 (abnormality of the epiphyses of the proximal phalanges of the hand)
ATRX, EHMT1, OFD1, ZC4H2, ZSWIM6 (u-shaped upper lip vermilion; Gentle upward curve of the upper lip vermilion such that the center is placed well superior to the commissures. (Human Phenotype Ontology, HP_0010806))
